Organism: Mus musculus
Source: TFLink, small- and large-scale evidence (part 3 of 4)

Targets, continued:
Dsp, Oas1b, Mettl13, Cdpf1, Tyw1, Dusp16, Ascl2, Pms1, Scrib, Wdfy3, Casd1, Col27a1, Hist1h2ap, Pip4p1, Fastkd1, Banf1, Fem1c, Lpar5, Them7, Pias2, Galns, Eif5b, Zfp936, Rassf7, Dda1,
Aph1b, 1700056E22Rik, Ufc1, Anapc11, Slc23a2, Plcxd1, Abcd2, Cebpb, Mov10, Siral2, Wbp4, Tbc1d19, Trim34a, Hacd3, Gm5113, Ankrd35, Nol11, Ercc4, Avpi1, Ykt6, Dmwd, Plau, Slc66a2, Tmem25, Slc71a2,
Safb2, Fat1, Zfp267, Pik3r2, Snrpc, Mical1, Rgl1, Bhlhe41, Grin2a, Cfap119, 4933408J17Rik, Ggps1, Dlk1, Arsi, Adnp2, Zfp521, Pias3, Nkain1, Slc25a3, Oaf, Shisa9, Abca2, Gins1, Nedd9, Msmo1,
Cops4, Iqub, Egln2, Vps13a, Rbm15, Adamts6, Abhd16a, Fkbp15, Tfb2m, Zbtb37, Kctd19, Dhrs7c, Smchd1, Copz2, Pdxk, Gm5468, Mcc, Tph2, Fam110b, Rab5c, Mrpl57, Msh2, Orm2, Dynlt3, Mettl3,
Syne3, Mrm1, Ganab, Ltbr, Hivep2, Pitpnm2, Gabpa, Prdm12, Ppm1h, B9d1, Hsd17b11, Hexd, Psmc2, Snx18, Gm29094, Adgrf1, Mc1r, Dhrs7, Wnt11, Ccdc185, Cpne8, Morn1, Kbtbd11, Otub1, Cenpp,
Atoh8, Pcdh7, Elp4, B3galt2, Ctdsp1, Fmo5, Sdk2, Phactr1, Atic, Klhl21, Sf3b1, Thnsl1, Snx27, Gm10032, Parvg, E2f2, Prkab1, Bcas2, Ppm1g, Slc22a23, Fcf1, Ap5z1, Cript, Il6st, Map7,
Dchs1, Glmn, Ccl24, Atf6b, Pdcd2l, Ppil3, Spata3, Med19, Lpar1, Tmsb15b1, Cfap263, Samm50, Trem2, Pbld2, Btg3, Upp2, Pdcd6ip, Coa5, Duox2, Unc93b1, Naa20, Myo9a, Gnpda2, Fhip2b, Zfp101,
Tmx3, Rassf6, Ccnh, Vcf1, Pik3cd, Nbeal2, Acaa1b, Olig1, Gm28778, Nup85, Spic, Ndufs5, Ube2d3, Hspg2, Usp43, Fer1l4, Vti1a, Nucleolin, Cxcl1, Klhl10, Acyp2, Polr3e, Zfp40, Stab1, Cox15,
Dennd2c, Serac1, Mip, Rsrp1, Rhog, Szt2, Kif19a, Hemk1, Prim2, Catip, Spcs2, Arg1, Galnt7, Larp1b, Tzmp1, Fam47e, Gfer, Tnfaip3, Stx5a, Mpp7, Ankib1, Eif4ebp2, Qrich1, Naa25, Rad21,
Apeh, Acadsb, Dkkl1, Pdcl, Chrnb1, Setd7, Slc35e2, Slc25a1, Zfp114, Sugct, Hspa5, Keg1, Uimc1, Zfr, Zbtb39, Gpr135, Fam50b, Nap1l1, Ppp2r3d, Rpl36a, Gdi1, Tada3, Dnajc5, Slc37a3, Kcnq1,
Commd1, Zfp617, Iba57, Nvl, B4galnt2, Lrrc25, Wnt6, Hars2, Fem1b, Fbxo30, Gsk3b, Oat, Mad2l1, Dnm1l, Rnasek, Aspm, Myo15b, Plxnb1, Il4ra, Ascc3, Cyp1b1, Etfbkmt, Gabrb2, Mcm7, Pld1,
Mpzl3, Rgs12, Or4c127, Srarp, Coq7, Malt1, Rgs18, D2hgdh, Cypt4, Klk8, Pclo, Usp21, Smarcal1, Rpl30, Camta1, Itpr2, Ddah2, Zfp655, Knstrn, Suco, Trp73, Fzd6, Ubox5, Jmjd6, Pip5k1c,
Cwf19l2, Uqcrb, Cyp3a11, Bst2, Or52n4, Smndc1, Ccnjl, Dmrta1, Bpgm, Arhgap23, Slc20a2, Tubb4b, Tmcc1, Nxph1, Aip, Kiaa1522, Nipal3, Slc60a1, Cep72, Pigb, Ccl9, Dbndd2, Rbm42, Tle1, Fkbp7,
Sema6b, Pigw, Thbs1, F8a, D8Ertd738e, Drosha, Zfp111, Polr1a, Gramd2a, Zfp868, Amd1, Amigo3, Hycc1, Grin3b, Aprt, Ndst1, Setd2, Gdpd1, Pou2f2, Fgd3, Gpr107, Odc1, Vps26c, Diaph1, Mrpl11,
Tmem147, Usp30, Llgl1, Ushbp1, Bdh1, Hspa2, Smyd4, Rab40c, Vwa8, Itpkb, Dctn5, Baz1b, Mapk12, Ralb, Zbed6, Uba1, Stx17, Cacnb3, Gm28363, Ston2, Wdr91, Dvl1, Map3k8, Rpl11, Cdk6,
Pik3c2a, Polr2m, Atxn2l, Spata6, Ly86, Ntrk2, Washc3, Hp, Ramp1, E2f1, Stat5b, Cfap54, Cdkn3, Rpl37, Zfp629, Tbx3, Mthfd2l, Evi2b, Ap1g2, Tmem141, Khk, Abhd14b, Rsad1, Hdhd2, Gm6658,
Tmem219, Nkd2, Mkln1, Sox12, Atg16l2, Fdx2, Zswim7, Mark4, Ndufa9, Idnk, Hes2, Ubap2, Tmem221, Stard5, Emc9, Cfap300, Aldh1a7, Kcna4, Zfp1004, Taco1, AB124611, Rae1, Cdk2ap2, Ddx56, Rad54l2,
Kifc3, Eif2b3, Actrt3, Begain, Tspan31, Ttc16, Oas1a, Rbm26, P3h1, Slc35h1, Tsr1, Zfp189, Spice1, Tst, Zfp879, Prr13, Top2b, Wasl, Smim22, Scrn2, Taz, Slc25a13, Ttc39a, Jun, Gar1,
Lamtor4, Zbtb21, Ythdf3, Cnnm3, Golga1, Polr1b, Fgf18, Pfas, Mmp28, C6, Pign, Dennd5a, Fnbp4, Sdr39u1, Pias1, Stx3, Gbgt1, Nudt2, Zzef1, Matn3, Pabir2, H2-Q6, Tesk2, Prmt9, Gatb,
Mpdu1, Sorbs2, Inafm2, Trim8, Sgms1, Ptcd3, Jam3, Bmx, Cggbp1, Mgmt, B9d2, Ube2s, Il3ra, Dclk2, Commd9, Alg3, Pi16, Ca8, Lsm11, Zscan22, Zfp229, Mrpl53, Sorcs2, Pitpna, Sugt1,
Cdca4, Lyrm9, Il22ra1, Gtf2f2, Kif7, Sos1, Scaf4, Ext2, Rnf6, Ptdss2, Pros1, Dhx15, Cryzl2, Tesc, Pdk1, Ahsa2, Gm27021, Slc9a1, Fance, Gphn, Eif4a1, Msantd2, Serpinc1, Scgb1a1, H2ac11,
Atp8b2, Robo3, Sart3, Gnaq, Tob1, Hjurp, Sgk2, Ncapg2, Nprl2, Arhgap29, Kif11, Ttbk2, Cpn1, Il12a, Ccdc62, Cdk14, Rnasel, H2bc4, Hsf1, Topaz1, Fam53c, Angel2, Ccnd1, Slc25a15, Ldhd,
Adprhl1, Nxf1, Hsd17b4, Mbp, Atf3, Dis3l, Nipsnap2, Pus10, Pdhx, Fkbp10, Ncapd2, Rapgef2, Rnf215, Cep126, Map2k7, Serbp1, Slc2a8, Tmem222, Bmal2, Myl12a, Smad3, Thrap3, Ppargc1b, Clcn7, Hnrnph1,
Tbc1d16, Mblac2, Zzz3, Cdkl2, Crlf2, Sms, Aida, Pate2, Ces1d, Usp35, C3, Plpbp, Bub3, A130057D12Rik, Rfc5, Akap7, Tent4b, Tmem123, Bltp3a, Folr2, Rbm12b2, Gm21985, Lck, Pgm2l1, Erlec1,
Zfp691, Ido1, Nucb1, Mrpl54, F8, Rpf2, Nadk, Tnks2, Hsp90ab1, Pycr1, Btg2, Klk13, Klra17, Cd93, Ripk1, Psmb10, Zfp184, Pknox1, Copg1, Cdkl1, Lyrm2, Zbtb42, Guf1, Alms1, Agtpbp1,
Tiparp, Pfkfb3, Cyp2d9, Rad23b, 6430550D23Rik, Slc1a3, Mrrf, Pianp, Rps15a, Rhoc, Tfdp2, Unc45b, Sgf29, Erp44, Phf7, Cog8, Zup1, Mon1b, Slc39a7, Speg, Elmo3, Adgrg2, Atp11b, Timm22, Zswim6,
Mks1, Clcn1, Fn1, Cdc7, Alg5, Kbtbd8, Dgcr6, Mtnd3, Galnt10, Cul1, Mrpl28, Snrpa, Plk4, Maoa, Tgm5, Engase, Ms4a4a, Cds2, Zfp110, Polr3g, Dusp18, Cc2d1b, Mief2, Inca1, Prodh,
Flrt2, H2ac4, Mpst, Chp1, Mettl6, Tmbim4, Hacd2, Alkbh7, Spag7, Amer3, Tbck, Fndc11, Plekha7, Slc49a3, Mr1, Zbtb33, B3gnt7, Smc1a, Akt2, Tle2, Aak1, Kifc5b, Noa1, Bloc1s2, Gatad2a,
Prkcb, Cdc42ep2, Manba, Dnaaf3, Rps9, Ccnb2, Prdm4, Gm10644, Pknox2, Sp1, Ctsf, Cerkl, Tmem167, Dmkn, Fbxo9, Glt8d1, Rnf146, Dnajc27, 9130213A22Rik, Terf1, Zfp696, Tpcn1, Fzd2, Ckap2l, Pi15,
Rpp40, Bloc1s3, Ifi27l2b, H2ac20, Bbc3, Cideb, Tmem102, Dclre1b, Plpp5, Slc37a2, Lrrc63, Wdr12, Dcun1d3, Nrxn2, Ndufb5, Morn2, Bckdhb, Pisd, Lztr1, P3h4, Slc49a4, Sf3b3, Ccn2, Naa30, Nup43,
Nopchap1, Mixl1, Card9, Tra2a, Zfp959, Tmc6, Stat6, Myo5a, Gtf2h2, Elf4, Maml3, Lsm2, Desi1, Sra1, Nfu1, Ccser2, Dnajc19, Atrip, Luc7l2, Ube2j1, Pdk2, Vash2, Cd5l, Adipor2, Adhfe1,
Ppp4r2, Mrc1, Rnf139, Fbxw27, Ocstamp, Gemin2, Tgfb3, Pde7b, Masp2, Rps8, Psmb6, Prrc2c, Fgfr1, Tmem67, Zfp414, Romo1, Isoc2b, Ube2g1, Rasa4, Ddx24, Naa15, Nptn, Vapb, Pyroxd2, Vav1,
Atxn7l3b, Higd2a, Gstt3, Tcl1, Epsti1, Zbtb43, Calhm6, Zbtb2, Ccdc28a, Prpf39, Otub2, Cul2, Fbxl12, Mcl1, Pafah1b3, Hhat, Eml4, Mlycd, Crygn, Esrra, Slc38a9, Chtf18, Bik, Prdm6, Kbtbd12,
Hacd4, Cox7a2, Capn1, Gm11146, Gmcl1, Slc13a4, Ssbp4, Deaf1, Efhc1, Cd44, Acbd4, Eed, Tbc1d23, Tsn, Cd48, Dio1, Zbtb46, Uso1, Tnfaip6, Isg15, Ube2l3, Pcyt1a, Cd69, Nin, Hps6,
Mpeg1, Ppil6, Trps1, Ext1, Txndc5, Ctcf, Tax1bp3, Rad51, Ndufa6, Tmem186, Ddb1, Gps2, Xrcc6, Gm9925, Pet100, Phykpl, Entrep3, Aimp2, Armh1, Blcap, 8030441M13Rik, Ccdc180, Cdc42se2, Rab3a, Ak4,
H1f3, Thbd, Poc1b, Ogdh, B3gat3, Txnrd3, Slc7a7, Fam114a2, Ubald2, Arpc1a, Cyp2u1, Ptchd4, Pi4kb, Lsg1, Ccpg1, Mgat1, Tbxas1, Crtc1, Styx, 4933427D06Rik, Ppp1r1c, Mlx, Meis3, Dctn1, Fry,
Nop14, Zswim1, Rangap1, Dhdds, Tpd52l2, Lrguk, Psmb5, Gabbr1, Phldb2, Zfp217, Traf1, Itsn2, Pkig, Kctd21, Slc44a1, Plk1, 2610318N02Rik, Gm11733, Mecom, Slc25a28, Lrrc56, Spdye4c, Meaf6, Irx2, Kctd3,
Hspb7, Dexi, Gm37388, Tmtc4, Zfp771, Rpl24, Mthfsl, Slx4ip, Fgf12, Shisa5, Mad1l1, Nmu, Mast1, Pelp1, Nomo1, Smim20, Usf3, Adprh, Blnk, Tsc2, Sec11a, Cimip3, Vps37d, Bloc1s6, Gnl2,
Mff, Arid3b, Stx8, Srd5a3, Rps27l, Gmppb, Gadd45a, Dkk4, Arglu1, Fam20c, Gtpbp1, Arl6ip1, Loxl4, Rusc2, Ets2, Paxbp1, Pdss2, Acer3, Atp6v0c, H2-D1, Nt5dc1, Zw10, Bloc1s1, Cbll1, Frat1,
Tapbp, Tfec, Tmem245, Msn, Suox, Mcur1, Tlr4, Usp3, Churc1, Gm5134, Golga4, Scimp, Dcaf1, Fam161b, Kank2, Ist1, Atxn3, Idh2, Rab11b, Pde4c, Camk2d, Mcm8, Edem2, Zfp395, Nek3,
P2ry12, Tstd3, Xrcc1, Rrs1, Zfp292, Fam234b, Lrrc74b, Rad51ap1, Tpcn2, Khsrp, Spp2, Dffb, Spred1, Acbd5, Bcas1, Bcl9, Matcap1, Zdhhc5, Egfl7, Ttc9b, Hlcs, Ssr4, Btbd9, Cd300a, Osbpl10,
Odf2l, Grk4, Shroom1, Capn12, Nxnl1, Sat1, Arf3, Spdye4b, Xkr5, H2ac7, Pfdn4, Aldoa, Tnfsf14, Tmem266, Ccdc146, Trex1, Tigd2, Pdcd2, Cdkn2d, Lonrf3, Pakap, Nlk, Gpr162, Gm16253, Ilf2,
Ptges3l, Trim6, Igsf6, Prp2, Wnt10a, Pex1, Pilra, Myo19, Rad52, Serpinb6b, Focad, Irf1, Prr14, Osm, Sec13, Cdadc1, St8sia6, Cbx2, Tmem184a, Slc25a29, Dusp12, Isl2, 1700010I14Rik, Faf1, Setx,
Ctnnbl1, Lst1, Tmem120b, Mars1, Fbln5, Hook2, Gcn1, Cc2d2a, Asb4, Syvn1, Mycl, Zbtb44, Tekt1, Rffl, Psmf1, Prodh2, Lrrc57, Grn, 9430069I07Rik, Coasy, Snai3, Hprt1, Tmem267, Brsk2, Cox10,
Hs3st6, Slc23a1, Wdr48, 6820408C15Rik, Tiprl, Mrpl18, Dazl, Gnb4, Abcb10, Naxe, Bbs4, Rgs14, Etv3, Pfn1, Sap30bp, Ccdc15, Hexim1, Cops7b, Pcnt, Traf3ip3, Mtbp, Slc46a3, Fyb1, Mtco2, Wdr73,
Plet1, Pbrm1, Lgalsl, Gle1, Hars1, Slc6a12, Pex12, Cfap47, Rce1, Serinc4, Shld1, Usp47, Ppp2r5a, Stard13, 4930507D05Rik, Stn1, Tspan5, Trmt10a, Fis1, Hpn, Rarg, Ttk, Bambi, Hlf, Ttll4,
Arhgap28, Coro1a, Poli, Rbm10, Sh3bp5, Gm5617, Trmt1, Dennd1c, Rfc2, Ropn1l, Mtln, Atp5f1c, Tmem237, Chn1, Prc1, Lrrc58, Rbm15b, Epg5, Mrpl15, Gnl3l, Zfp473, Mob4, Suv39h1, Cdon, Mid1,
Sec23b, Msh6, Ptgr1, Pdzk1ip1, B3galt5, Fam20b, Tceanc2, Tlr7, Gh, Cln5, Zfp503, Tpra1, Clpp, Sem1, Mnmip1, Pus3, Tle3, Prpf4, Nr1d1, Pbx2, Natd1, Arl16, Mstn, Cep20, Hmgb1,
Niban3, Rexo4, Wdr38, Coa3, Nap1l4, Gabarapl1, Ntaq1, Sema6d, Stau1, Klc3, Lin7c, Dnajc24, Rgs10, Capns1, Hamp2, Strn, Bhlhe40, Mtif3, Ilrun, Tmem177, Prkci, Aaas, Rangrf, Slc18a1, Zfp580,
Clhc1, Cdk2, Tbx4, Cfdp1, Slc15a4, Dip2c, Zfp984, Inka2, Lsm7, Abhd11, Pitrm1, Gdap1, Irag2, Pcbp1, Ehmt2, Luc7l3, Sptan1, Abhd17c, Itprip, Prkaa2, C1ql4, Tars3, Il17a, Itgal, Birc6,
Ctrl, Vcp, Pnpla2, Creb3l1, Aars2, Timm17b, Msrb1, Lancl1, Sall2, Nat8l, Niban2, Tmem255b, Tmem9, Wdr24, Mrs2, Eef1d, Spag5, Ppp1r14a, Ivns1abp, Glrx5, Tagln2, Cep104, Abca6, Ap4m1, Nt5c3,
Csf3r, Rgs1, Vma21, Wee1, Ugt1a6a, Pradc1, Tln1, Adm2, BC106179, Ptcd2, Gnpnat1, Rbm6, Ddx19b, Ywhaq, Oas1g, Soat1, Itgb3bp, Emb, Dync1i1, Snx24, Asgr1, Cbln1, Pdzd8, Arhgap45, Nkapd1,
Leng9, Jph3, Ano8, Gm28036, Prrt1b, Hpcal4, Clip1, Cbx7, Mrfap1, Xxylt1, Uba52, Sord, Kansl2, Zfp385b, Cep89, Csf2ra, Sco2, H2bc21, Lrcol1, Mycbpap, Aldh5a1, Heg1, Mrpl19, C1rl, Siah1a,
Mafg, Creld2, Dnaja1, Ddc, Gpalpp1, Wars1, Pfkm, Shtn1, Ak3, Shank1, Gm27029, Sf3a1, Sfr1, Lsm1, Epha7, Ssna1, B430305J03Rik, Gapdhs, Selenbp1, Mmrn2, Kcnk6, Cmklr1, Atg101, Abhd17b, Itch,
Atg9a, Dnajc7, Zswim8, Hivep1, Top1, Bcl2l14, Iqgap3, Knl1, Fnbp1l, Slc30a5, Golm2, D17H6S53E, Aph1c, Trappc8, Spsb4, Crim1, Rogdi, Fgf14, Btbd7, Kcna2, Grem2, Daxx, Ank2, Mpc2, Fdft1,
Rnf130, Pnisr, Dnajc12, Klf13, Pwwp2b, Large2, Mrc2, Hells, Prxl2c, Fam98b, Fkbp4, Mydgf, Dnph1, Oxld1, Cast, Dnlz, Skic8, Zfp746, Zfp974, Mtch1, Ppme1, Mastl, Wnt1, Grpel2, Crlf3,
Mapt, Ube2e1, Prps2, Asap1, Rcbtb2, Rpl8, Ttc23, Mccc2, Timm9, Clstn1, Arhgef4, Etfa, Lzts2, Thumpd3, Syce2, Drd1, St3gal5, H2ac6, Reep2, Slc25a54, Morf4l2, Arhgap9, Acadm, Rnft1, Leng8,
Ugt1a5, Pptc7, Vav2, Mbd6, Bfar, Dagla, Ptprm, Mus81, Arhgef9, Nthl1, U2af2, Mtfp1, Tarbp2, Rgs9, Dpy30, Lrrc34, Mtarc2, Flna, Wdr5, Btg1, Tmem217, Tchh, Id2, Vps18, Ptprj,
Ccdc34, Kantr, Commd4, Pnmt, Prdm9, Lman2l, Ift27, Rdh1, R3hdm4, Uggt2, Apex1, Zfp994, Msl1, 1110004F10Rik, Fuca2, Stk40, Dydc1, Tfpt, Igf1r, Pak2, Cyrib, Plcl2, Ino80e, Bcap29, Hspbap1,
Dna2, Cryz, Cstb, Tmc8, Ppp1r16b, Znrd2, Ccdc18, Lpcat2, Bak1, Ltv1, Itpk1, Slc66a1, Whamm, Cmip, Kpnb1, Dpys, Cysltr2, Pmpcb, 2310009B15Rik, Cpne1, Eng, Coq2, Mrpl27, Tuba1b, Tet2,
Sv2b, Slc12a5, Anxa1, N4bp1, Use1, 4933427D14Rik, Oip5, Nudt18, Efna3, Cpt1a, Pop1, Slc14a1, Zfp180, Cyp20a1, Gm266, Zfp524, Pak1ip1, Mfap1a, Tmem138, Mrtfb, Cth, Tvp23b, Ldlr, Fam221a, Mttp,
Pdgfc, Gm2897, Zmynd12, Mlst8, Ccdc141, Ubxn2b, Lrch1, Camsap2, Arhgdia, Eefsec, Wdfy2, Il16, Fgfrl1, Gpr139, Abcb11, Tspyl2, Ptgr3, Ust, Rpl7a, Mgat5, Fundc1, Muc1, Zfp764, Pard6b, Tln2,
Ccnt2, Cox7b, Klra1, Kdm8, Mideas, Cyth3, Pcmt1, Ttf1, Ifngr1, Azin1, Dhx37, Tmem117, Arpin, Egr4, Dpy19l1, Arhgap17, Wipf2, Cacnb4, Tmem160, Vax2, Xndc1, Kdr, Ubfd1, Oxsm, Slf2,
Spns3, Zbtb47, Nop2, Cox20, C8g, Tlr11, Porcn, Ssr1, Gpr68, Grm1, Gulp1, Mrps11, Pax3, Setmar, Macrod2, Fndc5, Caskin1, Eomes, Cnnm4, Llgl2, Orai3, Inhbe, Smarcb1, Mtch2, Idh1,
Gm11437, Smarca5, Arid1a, Aamdc, Hrh3, Kctd7, Ccser1, Mthfr, Wdr4, Mxi1, Rrp12, Ncbp3, Nfkbib, Cacybp, Trip13, Cdc27, Kif1c, Atp10a, Prelid2, Thoc2l, Uba2, Bivm, Smg9, Cfap126, Zbtb18,
Ndufb3, Nars2, Samd15, Nfkb1, Arf1, Chordc1, Ppp1r3c, Gorasp1, Ly9, C5ar2, Dmrtb1, Grtp1, Rbm12b1, Gm527, Btf3l4, Mapk1ip1l, Apoe, Gab2, Map9, Dpep2, Atxn1, Ccdc93, Mtmr3, Nsmf, 1810010H24Rik,
Adora2b, Agap1, Lrrc18, Fcna, Brd3, Hus1, Ier2, Ywhag, Hormad1, Slc7a6, Ccnf, Fnta, Rcan1, Stox1, Map4k1, Cryba4, Setd5, Nrg2, Pacrg, Hexa, Icosl, Myl4, Ckap5, Ercc1, Parp3,
Gm21738, Scube3, Mlf1, Aebp2, Pappa2, Xab2, Greb1l, Tardbp, Fut10, Synpo2l, Zfhx3, Poll, Cep295, Gm11168, Lefty1, Atpaf2, Bnip3, Card19, Wnk2, Ift25, Fh1, Zfp113, Gpatch8, Lrrfip1, Cct3,
Fyttd1, Srp14, Aoah, Usp45, Scnn1g, Setd3, Pde9a, Zfp459, Dhx57, Synj1, Ankrd40, Pcdhga5, Hadhb, Dennd4a, Fblim1, Got1l1, Tjp2, Zdhhc6, Pdia6, Naa50, Rab21, Ncapg, Abracl, Gm42688, Bicdl1,
Zfyve26, Trnt1, Bcar3, Prkrip1, Urb2, Stim1, Nsun7, Gna14, Ap3s1, Znrf3, Htra1, Hps3, Avl9, Sh3yl1, Ifit3, Atox1, Eya1, Mnd1, Reep5, Zfp362, Klk1b4, Rwdd2b, Thbs4, Snap91, Kbtbd4,
Btbd2, Polr2f, Ssbp2, Cnp, Wdr89, Wnt16, Tram2, Odad1, Naga, Sap25, Camk2a, Gm43191, Psmd10, Cyb5d2, Pacs1, Stx6, Ptgir, Il11ra1, Card6, Rps19bp1, Tex14, Celf1, Snrpd2, Pdcd6, Cabcoco1,
Nat8f4, Gfra2, Gm20547, Or10ab4, C1ra, Seh1l, Gins3, Ccdc85a, Gm21981, Kifap3, Eif1, Rbpj, Dock8, Fam78a, Slc17a8, P4htm, Rnf208, Rpl6, Nup210, Depdc5, Pcnx3, Tom1l2, Elovl3, Pds5a, Echs1,
Pomp, Sez6l2, Fzd7, Cbx5, Cdc34, Cep128, Sec14l2, Gm7008, Nfe2l1, Mtx2, Slc35b4, Phlda2, Cxxc4, Prr23a2, Pik3r3, Cited1, C1qa, Cyren, Afmid, Pycr3, Zfp827, Six1, Pde4dip, Mapkapk2, Pigv,
Afg2a, Elovl5, Anln, Rbm4, Esyt1, Pinx1, Oxsr1, Rnf14, Haghl, Amotl2, Eef2kmt, Stbd1, Pafah1b2, Tmem106a, Kat7, Furin, Rnpepl1, Arhgef17, Mrpl46, Csde1, Hdac6, Prxl2b, Tada2b, Sec31b, Glyr1,
Gsta3, Armcx1, Rnf26, Tnfaip2, Plcxd2, Nme3, E030030I06Rik, Lipe, Senp5, Fabp7, G0s2, Zfp143, Fibp, Dact3, Ldha, Caprin1, Sf3b6, Ppib, Nans, Cap1, Htr7, Fga, Nfic, Gstm7, Etnk2,
Cyp2r1, Zfp583, Entpd2, Rpain, Syngap1, Rps16, Itga2b, Runx1t1, Smpd5, Phyh, Abcg5, Kcnj8, Gba2, Adam33, Gtf3c5, Ppp3cc, Bcr, Smtn, Lypla2, Caskin2, Adprs, Wwc2, Acad11, Igbp1, Hltf,
Zfp777, Mogat1, Ccnt1, Nme6, Pcid2, Cyct, Syk, Cd151, Gata3, Smtnl2, Grk5, Lgals1, Xrcc4, Map3k5, Fam186a, Osbpl8, Zfp420, Arfrp1, Nyap1, Selenop, Pdgfrb, Unc5a, Ppp1r18, Ndc80, Pgp,
Cdc42bpa, Fbh1, Nmral1, Suz12, Sult1c2, C2cd3, Raet1e, Ly6e, Ttll3, Sri, Fut8, Cxcl10, Apbb1, Shisal2a, Fgf5, Clec16a, Lgr4, 9030624G23Rik, Dnajb2, Pabpc1l, Rex1bd, Acbd7, Pgam1, Pld4, Tnni1,
Dcaf7, Acsl6, 2610021A01Rik, Isca2, Fcho2, Plekhg3, Nrxn1, Crppa, Riok2, Iigp1c, Tent5c, Fth1, Rin1, Arl1, Cep170b, Pnkd, Slc35a3, Rbm38, Stk36, Ano1, Gm10306, Fam169b, Ebi3, Ckm, Tspo,
Foxred1, Osbpl3, Trp53i11, Grb7, Ung, Klhl32, Rhbdl2, Fancb, C2cd2l, Nim1k, Asf1b, Ubap2l, Fdx1, Kdm4b, Arid1b, Ube3c, Arap1, Vps26b, Rps6ka3, Tmem126b, Zfp622, Gja4, Rbm5, Mpv17l, Smu1,
Nemp2, Eml3, A330017A19Rik, Mrpl38, Ints3, Pnpla6, Dgkq, Cfp, Ciao2b, Tmem214, Gnai2, Mrpl30, Notch4, Eme1, Rps6, Atcay, Hoxc9, Zfp532, Xpnpep2, Atg10, Ttc28, Mphosph9, Pum3, Nelfe, Klf3,
Gpr20, Apold1, Fbxo21, Akr1b1, Manea, Casc3, Slc12a4, Sugp2, Rps14, Gls2, Tspan32, Dmap1, Preb, Trappc6b, Afg1l, Ostf1, Phc2, Arhgap8, Lsm14b, Stil, Aldh1a3, Slc35f5, Rhpn2, Rhobtb1, Rdh12,
Fam149b, Nt5dc2, Sgms2, Pex11a, Pax9, Kcnh8, Zfp658, Clspn, Pax6, Hsf2, Rnd1, Specc1, Smim17, Epas1, Cep44, Ap5m1, Ces2a, Cant1, Ptpru, Chst12, Sardh, Cyp3a59, Alkbh1, Nif3l1, Cdyl,
Zfp219, Atp5f1b, Cmtm6, Nars1, Dph3, Spata32, Prickle3, Rnf220, Mtus1, St3gal4, Ska2, Rpl36-ps4, Cenpw, Lrrc75a, Rab3d, Pnpla7, Atp7b, Rer1, Kpna7, Setd1b, Lctl, Crip1, Shroom3, Map3k1, Wdr41,
Trib1, Ube2e2, Zfp120, Rnaseh2c, Nprl3, Arhgap26, Apobec3, Ltbp2, Aatf, Hmmr, Schip1, Stradb, Dennd6b, Fastkd2, Pfkl, Pkn3, Ift20, Eif2ak3, Slc39a14, Arid3a, Gabra2, Slc36a3, Pld3, Tssc4, Larp1,
Hoxc4, Adamtsl2, Slc22a4, Zscan20, Rpusd4, Zfp263, Gabpb2, Ttf2, Fancd2, Srgap1, Kcnk12, Senp6, Snx3, Fbxl16, Ccdc78, H2-T24, Ulk1, Mrps6, Orc6, Proser1, Dach1, Phf23, Fbxo46, Btk, Rab11fip5,
Dtd1, Twnk, Cdk4, Prpsap1, Cnr2, Endod1, Hs3st1, Mov10l1, Ncs1, Rabl2, Catsperg1, Itga11, Abhd13, Pals1, Efna1, Naa35, Cyp2c39, Galnt2, Nos1ap, Erlin2, Tyro3, Ighj1, Jag1, Sphk2, Pole2,
Acly, Tbp, Atp2a3, Cpap, Med24, Lsm4, Dusp28, Cyb5r1, Csf1r, Ctse, Rpgr, Stam2, Urb1, Commd7, Slc25a40, Srrm2, Nadsyn1, Arhgef7, Rpl35a, Tmprss12, Pdpr, Afap1l1, Purb, Sptlc2, Pla2g2a,
Ripk2, Rcc1, Fbp1, Tex12, Zbed3, Usp37, Dnajc3, Faim, Fbxo10, Kdm6a, Zp3, Mettl17, Mul1, Abhd17a, Naca, Rps2, Cilp2, Slc25a4, Tyms, Foxj1, Ndufc1, Gli1, Klf16, Mctp1, Bpnt2,
Olfml2b, Zmat3, Itgb5, Slc6a6, Ssc4d, Eif2s1, Galk1, Krcc1, Tfrc, Snap29, Fbxl3, Zfp280d, Echdc3, Lix1l, Glrx3, Cox16, Zfp207, Morn4, Gm10549, Moxd1, Gga1, Tapbpl, Orc5, Mup7, Fkbp14,
Klhdc8b, Spry4, Mdh1b, Itih4, Gnb1, Borcs8, Espl1, Ptcd1, Arid5b, Myg1, Tjp3, Gimap7, Acer2, Akna, Cyp3a25, Ddx52, Nsun6, Dnah7a, Taf5, Txnl1, Poldip3, Pde1a, Bola3, Nup214, Mrps17,
Ndrg1, Impa1, Efhc2, Add3, Mib1, Atp6v0a2, Ppm1b, Arnt, Pde5a, Plk3, Nme7, Pgap6, Melk, Samd14, Rrm1, Cdk2ap1, Auts2, Hmgcl, Pex16, Gtf2ird2, Ak6, Tollip, Dapk2, Tcam1, Mrps22,
Zbtb41, Mcoln1, Zyx, Thtpa, Mrps10, Abca4, Fhl4, Polr1has, Cgnl1, Mrpl48, Pacs2, Tent4a, Csnk2a1, Srsf2, Ferry3, Nos1, Med25, Pik3c2g, Tex9, Ralgapa2, Kmt2d, Ndufa13, Nosip, C1d, Tbc1d20,
Glmp, St8sia4, Wbp1l, Lilra6, Frmd4b, Acox3, Fmc1, Gm20537, Wdr86, Timm50, Gria3, Cars2, Anapc7, Cyp2c38, Exosc5, Vwa5b2, Tex48, Zfp61, Cpsf3, Lbr, Hmbox1, Zfp1, Lca5l, Ap1g1, Gck,
Fbxo17, Orc3, Hcrtr2, Prss8, Fbxo6, Tor1a, Dtx4, Bap1, Micos10, Spop, Actr1b, Ppp6r3, Mindy2, Pitpnb, Zranb2, Vars2, Tm2d1, Fes, H2ac22, Fank1, Tbc1d7, Arid5a, R3hdm2, Abca7, Bloc1s4,
Mroh1, Gbp4, Rad54b, Cd2ap, Clpb, Lemd2, Fcrl2, Prcp, Havcr2, Lman2, Wdr45, Spdya, Lrrc49, Ccl27a, Wbp2, Espnl, Golga3, Cdh5, Akain1, Zfp335, Fam227b, Brat1, Phkb, Mmp19, Zfp334,
Cntnap5a, Cd28, Gstt2, Tcirg1, Sun1, Tshr, Snrpd1, Nupr2, Tubg2, Spata18, Bicd1, Nxpe3, Fam98c, Stk38, 4930522L14Rik, Uros, Rac1, Reps1, Afg3l1, Socs1, Plod1, Calu, Idh3g, Hint1, Zfp36,
Kcnq3, Ofd1, Adh4, Hivep3, Ssh1, Bcl3, Mospd3, Spaca6, Gsto2, Ndufb2, Fam185a, Cebpz, Arhgef37, Isg20, Dnah10, Tecpr2, Rplp2, Atp1b1, Ints12, Magi1, Tbc1d12, Nanos1, Trak1, Oasl1, Dnaaf19,
Cnst, Rubcn, Fbf1, Rasal2, Samd10, Myo10, Zfp948, Tmprss6, Tph1, Cdc37, Msl3, Smpd1, Odr4, Xrn1, Anks4b, Slc26a9, Prkdc, Rps28, Ncoa4, Sowahd, Dnaaf4, Tmem163, Mmel1, Mst1r, Trabd,
Trappc4, Ap5s1, Nr1d2, Pik3ap1, Bop1, Mxd4, Zfp810, Cnpy1, Akt1s1, Ywhae, Pcm1, Ngdn, Paip2b, Tmtc3, Aqp7, Ppp1cc, Alkbh6, Pold4, Ace, Ogg1, Ptbp2, Tmem171, Thsd1, Exo1, Rhbdd3,
Adam17, Chmp2a, Btf3, Laptm5, Rpl7, Ngly1, Gnai3, Fut4, Psmd14, Nfil3, Kif1b, Gde1, Fat4, Dusp3, Itga5, Mgrn1, Fam8a1, Prkd3, Dtwd2, Ubl7, Trem1, Stxbp4, N4bp2, Nr6a1, Nat8f1,
Thap3, Klhl11, Katna1, Arap2, Spef1, Thumpd1, Vps33a, Lpin3, Crbn, Efnb3, Mapk7, Asb3, Maml2, Rabepk, Pah, Zfp758, Prdx2, Bmi1, Mlxip, Slc25a16, Coro7, Iars2, Kctd12, Zfp763, Bms1,
Kcnk5, Mroh2a, Zfp109, Atp6v0e, Myh10, Cldn18, Lhfpl6, Adm, Ifrd1, Orm1, Rnf185, Gnl3, Tbata, Kansl1l, Atp6v1d, Gstcd, Zmynd8, Zranb3, Smdt1, Wdtc1, Riiad1, Pnkp, Ptpn1, Rasd1, Limk1,
Rasgrp2, Sytl4, Ankrd60, Gm3604, Gls, Acap1, A930004D18Rik, Dll3, Crebzf, Zfp276, Fgb, Ttc21a, Eftud2, S1pr2, Ptges2, Hsd17b14, Mocs1, Dnm3, Tmem256, Rgs9bp, Tcp11, Trmo, Fahd1, Thsd7b, Creg2,
Dab2ip, Rai1, Dmgdh, Ap3s2, Dnase2a, Acp4, Rapsn, Fam234a, Fcgr1, Mrpl34, Tob2, Clic4, Tmtc2, Prdm2, Ppp1r16a, Slco3a1, Adcy10, Necap2, Tuba1c, Kmt2a, Sbk2, Gm10645, 2310057M21Rik, Polq, Ppfia4,
Lrrc45, 3300002I08Rik, Fam174c, Ppara, Sprtn, Zfp93, F10, Med30, Tmem242, Pcbp4, Bub1b, Brca2, Camk2n2, Gstm5, Rnf187, Hkdc1, Lamtor2, Zfp82, Mtg2, Phf19, Dlk2, Egf, Pon2, Mtif2, Hp1bp3,
Mtus2, Apobr, Sufu, Mlph, Il17rb, Rasgrp3, Rock2, Itga8, Glo1, Slc37a4, Urgcp, Coq5, Ephb2, Tmed3, Rab6b, Pcmtd2, Slc30a9, 4933430I17Rik, Sfi1, Det1, Ptbp3, Rpl10a, S100a4, Cntn2, Ccdc97,
U2af1, Sema6c, Cep170, Gm10715, Zfp800, Tnf, Rhebl1, Rabif, Nnat, Pla2g15, Nat10, Lrrc14, BB014433, Ubqln2, Plcg2, Lyrm7, Ecm1, Sult2a8, Crot, Diaph3, 2410002F23Rik, Por, Pycr2, Hspa1l, Plekhb2,
Tnpo3, Deptor, Tbc1d4, Magi2, Mrpl12, Pdgfb, Psmd11, Yif1a, Glp1r, Slc61a1, Trim35, Zgpat, Jpt2, Tufm, Frmd4a, Gm10840, Gsap, Calcrl, Ocel1, Prkcq, Agtr1a, Hspa14, Usp42, Polr1d, Tenm2,
H2-T5, Clcnkb, Brd7, Astl, Tbcel, Plekhf2, Arhgap10, Ahdc1, Zfp13, Sf3a3, Eprs1, Fam167b, Pdap1, Higd1a, Snapc4, Nceh1, Arl8b, Ndufa11, Rnf123, Tmem44, Prkag3, Mterf3, Slc26a1, Hspe1, Kxd1,
Tmem170b, H3c1, Parn, Tom1l1, Canx, Brox, Med29, Upb1, Rab34, Batf, Slc39a11, Pip4k2b, Snd1, Tmem106c, Ch25h, CK137956, Dazap2, Neurl2, Slc7a4, Rundc1, Sppl2b, Gemin7, Bcl10, Ankrd54, Tsga10,
Tomm6, Il20rb, Dhx30, Cyfip1, Zbtb5, Yjefn3, Xdh, Rab38, Ube2q1, Zc3h14, Esr2, Sdhb, Lgr6, Trp53inp1, Atg5, Txndc15, Yrdc, Rbms2, Trf, Cd36, Psap, Akip1, Ash1l, Sun3, Tnrc6b,
Tcof1, Syngr4, Frat2, Tmed5, Nol9, Nampt, Qars1, Enpp2, Ptpn6, Dgkd, Prorsd1, Tnfrsf18, Vasp, Strap, Eef1akmt3, Me1, Prrc2a, Txndc12, Bptf, Eif2ak1, Ncor2, Hdac7, Pnn, Aamp, Lmf1,
Rcn2, Ppip5k2, Htra3, Sgtb, Asb1, Neurl1a, Pmvk, Mbd2, Alkbh5, Mast2, Gm11149, Mia3, Alad, Usp2, Nmnat1, Atp5pf, Rps6ka4, Sh3gl1, Dync2i1, Mrpl14, Kif18b, Atf2, Mylip, Rbbp5, Kdm4c,
Zfp872, Baz2b, Cd63, Mboat2, Prorp, Tmem184b, Prr29, Gab1, Fbxo42, Pam, Dpysl2, Zfp940, Cped1, St6galnac4, Wrn, Sqle, Kat5, Ptpra, Eif3m, Ift172, Ces2h, Slc4a2, Mns1, Foxo4, Stt3b

Transcription factor: Srebf1 (sterol regulatory element binding transcription factor 1)
